Wnt Signaling Pathway and Pluripotency
Homo sapiens, miEAA, miRPathDB WikiPathways mature

microRNAs (95):
hsa-let-7a-3p, hsa-miR-101-3p, hsa-miR-106a-5p, hsa-miR-1231, hsa-miR-1246, hsa-miR-126-3p, hsa-miR-135b-5p, hsa-miR-140-5p, hsa-miR-143-3p, hsa-miR-145-5p, hsa-miR-146a-5p, hsa-miR-148a-3p, hsa-miR-150-3p, hsa-miR-152-3p, hsa-miR-1537-5p, hsa-miR-154-5p, hsa-miR-155-3p, hsa-miR-15a-5p, hsa-miR-15b-5p, hsa-miR-16-5p, hsa-miR-181a-5p, hsa-miR-184, hsa-miR-185-5p, hsa-miR-188-5p, hsa-miR-193a-3p,
hsa-miR-195-5p, hsa-miR-199a-5p, hsa-miR-19a-3p, hsa-miR-200b-3p, hsa-miR-200c-3p, hsa-miR-203a-3p, hsa-miR-215-5p, hsa-miR-216b-5p, hsa-miR-218-5p, hsa-miR-221-3p, hsa-miR-26a-1-3p, hsa-miR-27a-3p, hsa-miR-29b-3p, hsa-miR-29c-3p, hsa-miR-29c-5p, hsa-miR-300, hsa-miR-30a-3p, hsa-miR-30a-5p, hsa-miR-3134, hsa-miR-3138, hsa-miR-34a-3p, hsa-miR-34a-5p, hsa-miR-34b-5p, hsa-miR-34c-3p, hsa-miR-34c-5p,
hsa-miR-369-3p, hsa-miR-374b-5p, hsa-miR-376c-3p, hsa-miR-378a-3p, hsa-miR-409-3p, hsa-miR-424-5p, hsa-miR-4261, hsa-miR-4268, hsa-miR-429, hsa-miR-4306, hsa-miR-4328, hsa-miR-4446-3p, hsa-miR-449a, hsa-miR-4644, hsa-miR-4666a-3p, hsa-miR-4681, hsa-miR-4691-3p, hsa-miR-4693-3p, hsa-miR-4718, hsa-miR-4759, hsa-miR-487b-3p, hsa-miR-497-5p, hsa-miR-4999-5p, hsa-miR-541-5p, hsa-miR-548ao-3p,
hsa-miR-548aw, hsa-miR-556-5p, hsa-miR-5572, hsa-miR-5692b, hsa-miR-5692c, hsa-miR-5696, hsa-miR-574-5p, hsa-miR-628-3p, hsa-miR-6755-5p, hsa-miR-6772-3p, hsa-miR-6818-5p, hsa-miR-6838-5p, hsa-miR-6847-5p, hsa-miR-6867-5p, hsa-miR-708-5p, hsa-miR-744-5p, hsa-miR-8083, hsa-miR-891b, hsa-miR-892b, hsa-miR-92a-1-5p
